Organism: Homo sapiens
Source: Harmonizome dataset GO Biological Process Annotations 2023
Set type: biological process
Association: gene-biological process associations from curated gene annotations
Measurement: association by literature curation

Genes (124):
AGGF1 AKT1 AKT3 ANG AREG ARNT BAD BMP2 BMP4 BMP5 BMP6 BMPR2 C5AR1 CCL11 CCL24 CCL26 CDH13 CDH3 CLDN1 CNTN1 CRNN ECM1 EGF EGFL7 EGFR
EGR3 EMC10 EPGN ERBB2 FGF10 FGF2 FGF7 FGF9 FGFR2 FLT4 FOXE3 FZD7 GDF2 GRN HIF1A HMGB2 HPN HRAS HTR2B HYAL1 IGF1 ITGB3 JAML KDR LACRT
LAMB1 LAMC1 LRG1 MDK MEN1 MMP12 MYC MYDGF NELL1 NELL2 NME1 NME2 NOD2 NODAL NOTCH2 NR4A1 NR4A3 NRARP NRAS ODAM OSR2 OXSR1 PAX2 PDCD6 PDCL3
PDGFB PGF PIK3CD PKHD1 PLXNB3 PPP1R16B PRKCA PRKD1 PRKD2 PROX1 PTN PTPRN REG3A REG3G RREB1 RTN4 SAAL1 SCAND3 SCN5A SEMA5A SFRP1 SIRT1 SOX11 SOX9 SRSF6
STAT5A STXBP4 TBX1 TCF7L2 TEK TGFA TGFBR1 TGM1 THBS4 TNF TNFSF12 VASH2 VEGFA VEGFB VEGFC VEGFD VIP WNT5A WNT7A XBP1 YAP1 ZNF304 ZNF580 ZNF703

Gene list: positive regulation of epithelial cell proliferation
Any process that activates or increases the rate or extent of epithelial cell proliferation. (Gene Ontology, GO_0050679)
Link: http://amigo.geneontology.org/amigo/term/GO_0050679
